Cell type: Tumor cells, Brain
Species: Homo sapiens
Database: singleCellBase
Subtypes: Neuronal cancer cells; Astro-mesenchymal cancer cells; Progenitor cancer cells
Papers: Single-cell RNA-seq reveals that glioblastoma recapitulates a normal neurodevelopmental hierarchy
Tissue: Brain

Markers, PMID 32641768 (3):
CCD133, CD24, CD9

Markers, PMID 32641768 (3):
- CD44 (CD44 molecule (IN blood group))
- PROM1 (prominin 1)
- CD9 (CD9 molecule)

Markers, PMID 32641768 (4):
PDGFRA, PROM1, OLIG2, CD9
